GO term: organic phosphonate metabolic process
Species: Rattus norvegicus
Database: Gene Ontology annotations
Description: The chemical reactions and pathways involving phosphonates, any organic compounds containing one or more C-PO(OH)2 or C-PO(OR)2 (with R=alkyl, aryl) groups. Metabolism of phosphonic acid itself, an inorganic compound without the biochemically relevant C-P bond, is not included.
Identifier: GO:0019634
Synonyms: phosphonate metabolism
Parent terms: is a phosphorus metabolic process; is a oxoacid metabolic process
Aspect: biological process
Evidence codes: ISO sequence orthology

Genes annotated directly (1):
- Enpp1 (ectonucleotide pyrophosphatase/phosphodiesterase 1): involved in, ISO
